Organism: Homo sapiens
Source: Enrichr library Rare Diseases AutoRIF Gene Lists
Set type: genes associated with a disease
Resource: https://amp.pharm.mssm.edu/geneshot/

Genes (139):
DIABLO, TIMP1, SCT, DNAH5, DR1, CFAP300, DNAH8, SPAG1, CSK, DNAI1, HP, HLA-B, STAT1, RSPH9, KIF3A, DNAAF6, RSPH3, RHOU, SPAG6, NTM, NME8, PRC1, RSPH4A, CDC20, MCIDAS,
DNAH1, MUC5B, KIN, MSC, HGS, CCDC40, CA2, DNAH11, DNAAF4, C5, ADO, POLL, SPAG16, CCDC39, KIF3B, ERG, MUC5AC, DNAAF11, TG, BMI1, CFAP221, IFT46, PKHD1, CCNO, MCC,
MAL, NOS3, ODAD3, MEFV, CTSA, CFAP298, DNASE1, ITGAM, ODAD4, GPI, FEV, CFTR, HYDIN2, POLE, PITX2, RSPH1, C3, ASL, DNALI1, BBS4, RHO, PKD2, HYDIN, DNAAF19, SPAG17,
SCNN1B, FOXJ1, APC, DNAH6, ABO, BAD, BOLL, DRC1, RPGR, AGA, PCM1, DRC2, DNAAF2, NOS2, PIP, MBL2, NODAL, CHAT, SCD, CCS, TEK, PROP1, AK7, DNAAF1, CRP,
PPP1R11, LEFTY1, CIC, ODF2, KIFAP3, LTB, ODAD1, PDC, BCR, CFAP54, C1D, STRADA, DNAL1, FOXI1, COIL, IFT172, REN, ODAD2, SPEF2, POR, CEACAM8, DRC4, CD4, SRI, DNAH9,
CBLIF, DPT, DNAJB13, VIP, DNAI2, GAN, DYNLT2, DPCD, ZMYND10, BBS1, DYNLL1, MARCO, DNAAF3, DRC3

Gene set: Kartagener syndrome
